Organism: Danio rerio
Source: FishEnrichr library GO Cellular Component 2018
Set type: genes annotated to a Gene Ontology cellular component

Genes (28):
LOC100005038, LOC100331508, sept2, septin10, septin12, septin15, septin3, septin4a, septin5a, septin5b, septin6, septin7a, septin7b, septin8a, septin8b, septin9a, septin9b, si:ch211-282j17, si:ch211-285c6, si:ch73-170d6, si:dkey-187j14, si:dkey-201l21, zgc:162239, zgc:171695, zgc:172065,
zgc:172075, zgc:195077, zgc:63587

Gene set: septin filament array (GO:0032160)
